# cullin-RING ubiquitin ligase complex

Organism: Homo sapiens
Source: miEAA, miRPathDB GO Cellular component mature

microRNAs (6):
hsa-miR-100-5p, hsa-miR-18b-5p, hsa-miR-4667-5p, hsa-miR-4700-5p, hsa-miR-4735-3p, hsa-miR-5701
